Disease: Calciphylaxis
Species: Homo sapiens
Database: DisGeNET, all sources
UMLS: C0006666
Class: Disease or Syndrome

Score below 0.1, mostly text-mined (10):
MGP, ACP3, RUNX2, F10, GARS1, SMAD1, NT5E, PTH, VDR, FGF23
